GO term: Wnt signaling pathway
Species: Macaca mulatta
Database: Gene Ontology annotations
Description: The series of molecular signals initiated by binding of a Wnt protein to a frizzled family receptor on the surface of a target cell and ending with a change in cell state.
Identifier: GO:0016055
Synonyms: frizzled signaling pathway; frizzled signalling pathway; Wg signaling pathway; Wg signalling pathway; Wingless signaling pathway; Wingless signalling pathway
Parent terms: is a cell surface receptor signaling pathway
Child terms with annotated genes: non-canonical Wnt signaling pathway (34); canonical Wnt signaling pathway (67)
Aspect: biological process
Evidence codes: IBA biological aspect of ancestor; IEA electronic annotation

Genes annotated directly (2):
- BCL7A (BAF chromatin remodeling complex subunit BCL7A): involved in, IBA
- STRN (striatin): involved in, IBA; IEA

Genes annotated directly: involved in, IEA (56):
- DRAXIN (dorsal inhibitory axon guidance protein)
- DVL2 (dishevelled segment polarity protein 2)
- PKD2 (polycystin 2, transient receptor potential cation channel)
- WNT2B (Wnt family member 2B)
- DVL1 (dishevelled segment polarity protein 1)
- WNT7B (Wnt family member 7B)
- C11H12orf43 (chromosome 11 C12orf43 homolog)
- FERMT2 (FERM domain containing kindlin 2)
- FZD2 (frizzled class receptor 2)
- DLX3 (distal-less homeobox 3)
- WNT8A (Wnt family member 8A)
- DVL3 (dishevelled segment polarity protein 3)
- TCF7 (transcription factor 7)
- DDX3X (DEAD-box helicase 3 X-linked)
- APC2 (APC regulator of WNT signaling pathway 2)
- LRP5 (LDL receptor related protein 5)
- WNT3A (Wnt family member 3A)
- PKD1 (polycystin 1, transient receptor potential channel interacting)
- GPC4 (glypican 4)
- WNT7A (Wnt family member 7A)
- WNT11 (Wnt family member 11)
- CCN3 (cellular communication network factor 3)
- WNT2 (Wnt family member 2)
- WNT16 (Wnt family member 16)
- WNT3 (Wnt family member 3)
- LEF1 (lymphoid enhancer binding factor 1)
- DIXDC1 (DIX domain containing 1)
- LRP6 (LDL receptor related protein 6)
- RAC3 (Rac family small GTPase 3)
- NKD1 (NKD inhibitor of WNT signaling pathway 1)
- FZD4 (frizzled class receptor 4)
- KREMEN2 (kringle containing transmembrane protein 2)
- WLS (Wnt ligand secretion mediator)
- KLHL12 (kelch like family member 12)
- NKD2 (NKD inhibitor of WNT signaling pathway 2)
- NDP (norrin cystine knot growth factor NDP)
- WNT9A (Wnt family member 9A)
- WNT10A (Wnt family member 10A)
- WNT9B (Wnt family member 9B)
- WNT4 (Wnt family member 4)
- WNT6 (Wnt family member 6)
- PRICKLE1 (prickle planar cell polarity protein 1)
- WNT8B (Wnt family member 8B)
- CELSR2 (cadherin EGF LAG seven-pass G-type receptor 2)
- NXN (nucleoredoxin)
- WNT5A (Wnt family member 5A)
- KREMEN1 (kringle containing transmembrane protein 1)
- TCF7L2 (transcription factor 7 like 2)
- APC (APC regulator of WNT signaling pathway)
- WNT5B (Wnt family member 5B)
- WNT1 (Wnt family member 1)
- GSK3B (glycogen synthase kinase 3 beta)
- TCF7L1 (transcription factor 7 like 1)
- CPE (carboxypeptidase E)
- SFRP1 (secreted frizzled related protein 1)
- WNT10B (Wnt family member 10B)

Further genes annotated to more specific terms (44):
- FZD8 (frizzled class receptor 8)
- BCL9 (BCL9 transcription coactivator)
- SFRP4 (secreted frizzled related protein 4)
- VANGL1 (VANGL planar cell polarity protein 1)
- PYGO1 (pygopus family PHD finger 1)
- FZD5 (frizzled class receptor 5)
- FZD6 (frizzled class receptor 6)
- SNAI1 (snail family transcriptional repressor 1)
- SFRP5 (secreted frizzled related protein 5)
- CCDC88C (coiled-coil domain containing 88C)
- FZD1 (frizzled class receptor 1)
- FZD9 (frizzled class receptor 9)
- FZD10 (frizzled class receptor 10)
- SMURF1 (SMAD specific E3 ubiquitin protein ligase 1)
- VANGL2 (VANGL planar cell polarity protein 2)
- FZD7 (frizzled class receptor 7)
- JUP (junction plakoglobin)
- FZD3 (frizzled class receptor 3)
- RECK (reversion inducing cysteine rich protein with kazal motifs)
- EDNRB (endothelin receptor type B)
- ADGRA2 (adhesion G protein-coupled receptor A2)
- FOXD1 (forkhead box D1)
- AXIN2 (axin 2)
- EDNRA (endothelin receptor type A)
- CSNK1E (casein kinase 1 epsilon)
- MYOC (myocilin)
- RYK (receptor like tyrosine kinase)
- SMURF2 (SMAD specific E3 ubiquitin protein ligase 2)
- FRAT1 (FRAT regulator of WNT signaling pathway 1)
- KLF4 (KLF transcription factor 4)
- EDN1 (endothelin 1)
- SIAH1 (siah E3 ubiquitin protein ligase 1)
- BCL9L (BCL9 like)
- RAC1 (Rac family small GTPase 1)
- SMAD7 (SMAD family member 7)
- CTNNB1 (catenin beta 1)
- SIAH2 (siah E3 ubiquitin protein ligase 2)
- SFRP2 (secreted frizzled related protein 2)
- FRZB (frizzled related protein)
- GATA3 (GATA binding protein 3)
- TIAM1 (TIAM Rac1 associated GEF 1)
- PYGO2 (pygopus family PHD finger 2)
- EP300 (E1A binding protein p300)
- TMEM67 (transmembrane protein 67)
